Disease: autosomal recessive spinocerebellar ataxia 23
Species: Homo sapiens
Database: Rat Genome Database disease ontology annotations
Description: An autosomal recessive cerebellar ataxia characterized by epilepsy, intellectual disability, and gait ataxia that has material basis in homozygous or compound heterozygous mutation in the TDP2 gene on chromosome 6p22.3.
Identifier: DOID:0111613
Synonyms: autosomal recessive cerebellar ataxia-epilepsy-intellectual disability syndrome due to TUD deficiency; SCAR23
Parent terms: is a autosomal recessive cerebellar ataxia
Evidence codes: IAGP association of genotype and phenotype

Genes annotated directly (1):
- TDP2 (tyrosyl-DNA phosphodiesterase 2): IAGP from ClinVar; IAGP from OMIM; IAGP from ClinVar PMID:25741868; 1 more
